Organism: Homo sapiens
Source: Harmonizome dataset COSMIC Cell Line Gene CNV Profiles
Set type: cell line
Association: gene-cell line associations by copy number variation of gene across cell lines
Measurement: copy number variation by microarray

High copy number (1):
- PLD5 (phospholipase D family member 5)

Low copy number (7):
- RHD (Rh blood group D antigen)
- UGT2B28 (UDP glucuronosyltransferase family 2 member B28)
- CYP2A6 (cytochrome P450 family 2 subfamily A member 6)
- UGT2B15 (UDP glucuronosyltransferase family 2 member B15)
- CFHR3 (complement factor H related 3)
- CFHR1 (complement factor H related 1)
- BTNL3 (butyrophilin like 3)

Gene set: EW-12
